Organism: Homo sapiens
Source: Harmonizome dataset CCLE Cell Line Gene CNV Profiles
Set type: cell line
Association: gene-cell line associations by copy number variation of gene across cell lines
Measurement: copy number variation by microarray

High copy number (41):
- BANK1 (B cell scaffold protein with ankyrin repeats 1)
- FIRRE (firre intergenic repeating RNA element)
- ADGRE3 (adhesion G protein-coupled receptor E3)
- KLK15 (kallikrein related peptidase 15)
- MIR548AI (microRNA 548ai)
- NCOR2 (nuclear receptor corepressor 2)
- SVIL (supervillin)
- DLGAP2 (DLG associated protein 2)
- LINC01115 (long independently transcribed non-coding RNA 1115)
- TMEM18 (transmembrane protein 18)
- ALKAL2 (ALK and LTK ligand 2)
- ACP1 (acid phosphatase 1)
- FAM110C (family with sequence similarity 110 member C)
- SH3YL1 (SH3 and SYLF domain containing 1)
- RYR3 (ryanodine receptor 3)
- PXDN (peroxidasin)
- DCDC2 (doublecortin domain containing 2)
- MYT1L-AS1 (MYT1L antisense RNA 1)
- TPO (thyroid peroxidase)
- RNASEH1-DT (RNASEH1 divergent transcript)
- RPS7 (ribosomal protein S7)
- COLEC11 (collectin subfamily member 11)
- ADI1 (acireductone dioxygenase 1)
- RNASEH1 (ribonuclease H1)
- TRAPPC12 (trafficking protein particle complex subunit 12)
- MYT1L (myelin transcription factor 1 like)
- HOPX (HOP homeobox)
- LOC284344 (uncharacterized LOC284344)
- PSG4 (pregnancy specific beta-1-glycoprotein 4)
- SV2C (synaptic vesicle glycoprotein 2C)
- CES1 (carboxylesterase 1)
- PSG5 (pregnancy specific beta-1-glycoprotein 5)
- EIPR1 (EARP complex and GARP complex interacting protein 1)
- MAEA (macrophage erythroblast attacher, E3 ubiquitin ligase)
- SNTG2 (syntrophin gamma 2)
- KIR3DL1 (killer cell immunoglobulin like receptor, three Ig domains and long cytoplasmic tail 1)
- OCM2 (oncomodulin 2)
- TPPP (tubulin polymerization promoting protein)
- ZNF615 (zinc finger protein 615)
- JAK2 (Janus kinase 2)
- ZDHHC11 (zDHHC palmitoyltransferase 11)

Low copy number (179):
LRPPRC, IQGAP3, MIR4765, YIPF4, NLRC4, SLC30A6, SPAST, DPY30, MIR558, LOC375196, CERKL, ITGA4, YPEL5, ACOT12, HNRNPLL, SRD5A2, TSLIG3A, SIX3, LOC100271832, SIX2, PPM1B, SLC3A1, BIRC6, MYADML, GEMIN6,
DHX57, MORN2, ARHGEF33, SRSF7, JAZF1, LOC388942, LINC02898, TMEM178A, THUMPD2, TLL1, CALM2, STPG4, PPP1R21, FOXN2, STON1, LHCGR, SOS1, LOC728819, DYNC2LI1, LINC01121, LCLAT1, TAF6, CDKL4, CEBPZ, CEBPZOS,
SULT6B1, FEZ2, LOC100288911, EIF2AK2, CYP1B1, EHD3, LINC01126, ZFP36L2, PREPL, HAAO, MTA3, OXER1, COX7A2L, MCFD2, LINC01119, PIGF, ATP6V1E2, CRIPT, LINC01118, RHOQ, TMEM247, PKDCC, DMP1, NUDT9, HSD17B11,
MIR4451, TARP, EPCAM, MIR559, ABCG5, KLHL8, LINC00923, MSH6, FBXO11, ZNF770, PRKD3, GPATCH11, QPCT, PROM1, KCNG3, NDUFAF7, SPARCL1, DSPP, HSD17B13, GUCA1C, ANP32AP1, MIR548AD, AQR, AP4M1, VIT,
LBH, NBDY, KCNJ3, CDC42EP3, XDH, CRACR2A, TTC27, EIF1B-AS1, SOCS5, MIR5705, ABCG8, LOC100506746, C4orf36, SLC10A6, HNRNPD, STRN, HEATR5B, KCNK12, ATL2, CAPN14, SRBD1, LOC728730, GALM, PLEKHH2, RMDN2,
PPL, MIR25, MIR106B, MIR93, MAP4K3, EML4, TTC7A, TIAM1, ECE1, TRAF3, MSH2, CDH8, IFT140, MCM7, CCDC146, MDFI, RAI14, MYRIP, GSAP, FSHR, LINC00486, AFF1, EPAS1, CSNK1G3, MIOS,
PTPN12, STON1-GTF2A1L, GTF2A1L, CAMKMT, GALNT14, FGFR2, MGAT4C, CAPN13, IFNA7, IFNA10, CRIM1, PTPN13, CYP1B1-AS1, IFNA4, CLCN4, THADA, IFNA21, IFNW1, MTAP, IFNA16, RASGRP3, KANK1, LTBP1, HS1BP3, TDH,
PRKCE, IFNA17, TECRL, ZNF664-RFLNA

Gene list: JURKAT
Human T cell leukemia, established from the peripheral blood of a 14-year-old boy with acute lymphoblastic leukemia (ALL) at first relapse in 1976; often this cell line is called JM (JURKAT and JM are derived from the same patient and are sister clones), occasionally JM may be a subclone with somewhat divergent features. (BRENDA Tissue and Enzyme Source Ontology, BTO_0000661)
